Organism: Gallus gallus
Source: Gene Ontology annotations
Aspect: biological process
Evidence codes: IEA electronic annotation; ISS sequence or structural similarity

Genes annotated directly (3):
- CPSF6 (cleavage and polyadenylation specific factor 6): involved in, ISS
- NRDE2 (NRDE-2, necessary for RNA interference, domain containing): involved in, IEA
- KHDRBS1 (KH RNA binding domain containing, signal transduction associated 1): involved in, IEA; ISS

GO term: positive regulation of RNA export from nucleus
Any process that activates or increases the frequency, rate or extent of directed movement of RNA from the nucleus into the cytoplasm.
Identifier: GO:0046833
Synonyms: positive regulation of RNA export from cell nucleus; positive regulation of RNA export out of nucleus; positive regulation of RNA transport from nucleus to cytoplasm; positive regulation of RNA-nucleus export; up regulation of RNA export from nucleus; up-regulation of RNA export from nucleus
Parent terms: is a positive regulation of nucleobase-containing compound transport; is a positive regulation of nucleocytoplasmic transport; is a regulation of RNA export from nucleus
Regulates: positively regulates RNA export from nucleus
